Organism: Schizosaccharomyces pombe
Source: PomBase single-locus phenotype annotations

Genes whose perturbation gives this phenotype (1):
- art1 (arrestin-related substrate adaptor for RhoGEF, Art1): art1delta (deletion, microscopy) PMID:25473118

Phenotype: thin, incomplete secondary cell septum
A cell phenotype observed in the vegetative growth phase of the life cycle in which a cell forms a secondary septum that is thinner than normal and does not extend over the entire cell division site.
Identifier: FYPO:0004654
Synonyms: incomplete secondary cell septum with decreased thickness; incomplete secondary cell septum with reduced thickness; thin, discontinuous secondary septum; thin, incomplete secondary cell septum during vegetative growth; thin, incomplete secondary septum
Parent terms: is a decreased secondary cell septum thickness; is a incomplete septum
